Phenotype: Hemidystonia
Species: Homo sapiens
Database: Human Phenotype Ontology gene annotations
Description: Hemidystonia refers to dystonia which involves the ipsilateral face, arm, and leg.
Identifier: HP:0032005
Parent terms: is a Dystonia

Genes with this phenotype in their diseases (4):
- PRKAR1B (protein kinase cAMP-dependent type I regulatory subunit beta): Marbach-Schaaf neurodevelopmental syndrome (OMIM:619680, 1/6)
- TUBB4A (tubulin beta 4A class IVa): torsion dystonia 4 (OMIM:128101, 1/8)
- MECR (mitochondrial trans-2-enoyl-CoA reductase): MEPAN syndrome (ORPHA:508093, occasional)
- TACO1 (translational activator of cytochrome c oxidase I): mitochondrial complex IV deficiency, nuclear type 8 (OMIM:619052, 1/5)
